vascular endothelial growth factor receptor-3 signaling pathway
Rattus norvegicus, Gene Ontology annotations

The series of molecular signals initiated by a ligand binding to a vascular endothelial growth factor receptor-3 (VEGFR-3) on the surface of a target cell, and ending with the regulation of a downstream cellular process, e.g. transcription.

Identifier: GO:0036325
Synonyms: FLT4 signaling pathway; VEGFR-3 signaling pathway; VEGFR3 signaling pathway
Parent terms: is a vascular endothelial growth factor receptor signaling pathway
Aspect: biological process
Evidence codes: IEA electronic annotation; ISO sequence orthology

Genes annotated directly (1):
- Clec14a (C-type lectin domain containing 14A): acts upstream of or within positive effect, ISO | involved in, IEA; ISO
